Organism: Drosophila melanogaster
Source: FlyBase gene groups

Members (3):
- vanin-like (vanin-like)
- CG32751 (uncharacterized protein)
- CG32750 (uncharacterized protein)

Gene group: Vanins (VNN)
Identifier: FBgg0001901
Parent terms: subgroup of Carbon-nitrogen hydrolases of linear amides (CNHLA)
